# Pulmonary Embolism

Organism: Homo sapiens
Source: Harmonizome dataset HuGE Navigator Gene-Phenotype Associations
Set type: phenotype
Association: gene-phenotype associations by automated GWAS curation
Measurement: genetic association by text-mining

An artery disease characterized by a blockage of the main artery of the lung or one of its branches by a substance that has travelled from elsewhere in the body, e.g. a blood clot. (Human Disease Ontology, DOID_9477)

Genes (51):
- ABCB1 (ATP binding cassette subfamily B member 1)
- ABO (ABO, alpha 1-3-N-acetylgalactosaminyltransferase and alpha 1-3-galactosyltransferase)
- ACE (angiotensin I converting enzyme)
- ADRB2 (adrenoceptor beta 2)
- ADRB3 (adrenoceptor beta 3)
- APOA4 (apolipoprotein A4)
- APOE (apolipoprotein E)
- CALU (calumenin)
- CD40 (CD40 molecule)
- CRP (C-reactive protein)
- CYP2C9 (cytochrome P450 family 2 subfamily C member 9)
- CYP3A5 (cytochrome P450 family 3 subfamily A member 5)
- CYP4F2 (cytochrome P450 family 4 subfamily F member 2)
- CYP4V2 (cytochrome P450 family 4 subfamily V member 2)
- EPHX1 (epoxide hydrolase 1)
- F11 (coagulation factor XI)
- F13A1 (coagulation factor XIII A chain)
- F2 (coagulation factor II, thrombin)
- F5 (coagulation factor V)
- F7 (coagulation factor VII)
- FGA (fibrinogen alpha chain)
- FGB (fibrinogen beta chain)
- GDF15 (growth differentiation factor 15)
- GGCX (gamma-glutamyl carboxylase)
- GP1BA (glycoprotein Ib platelet subunit alpha)
- GP6 (glycoprotein VI platelet)
- HLA-A (major histocompatibility complex, class I, A)
- HLA-B (major histocompatibility complex, class I, B)
- HLA-DPB1 (major histocompatibility complex, class II, DP beta 1)
- HLA-DRB1 (major histocompatibility complex, class II, DR beta 1)
- IL6 (interleukin 6)
- ITGB3 (integrin subunit beta 3)
- JAK2 (Janus kinase 2)
- KIR3DL1 (killer cell immunoglobulin like receptor, three Ig domains and long cytoplasmic tail 1)
- KLKB1 (kallikrein B1)
- MTHFR (methylenetetrahydrofolate reductase)
- NFE2L2 (NFE2 like bZIP transcription factor 2)
- NFKB1 (nuclear factor kappa B subunit 1)
- P2RY12 (purinergic receptor P2Y12)
- PROC (protein C, inactivator of coagulation factors Va and VIIIa)
- PROCR (protein C receptor)
- PTGIS (prostaglandin I2 synthase)
- RGS7 (regulator of G protein signaling 7)
- SELP (selectin P)
- SERPINC1 (serpin family C member 1)
- SERPINE1 (serpin family E member 1)
- SERTAD1 (SERTA domain containing 1)
- TAF1 (TATA-box binding protein associated factor 1)
- TNFRSF1B (TNF receptor superfamily member 1B)
- VKORC1 (vitamin K epoxide reductase complex subunit 1)
- ZP1 (zona pellucida glycoprotein 1)
